Curated Gene Ontology annotations of one organism
Evidence codes: IDA direct assay

2-oxoglutarate-dependent dioxygenase activity (molecular function, GO:0016706)
- PMI10_03368 (L-lysine 4-hydroxylase): enables, IDA

Organism: Flavobacterium sp. CF136
